DUSP21 (Homo sapiens): relations recorded in curated interaction databases

DUSP21 interacts with A2ML1 (IntAct/BioGRID) [PMID 28514442]; ACP3 (IntAct/BioGRID) [PMID 28514442, 33961781]; ACTR3C (IntAct/BioGRID) [PMID 28514442]; AK6 (BioGRID) [PMID 27432908]; APP (BioGRID) [PMID 21832049]; APRT (BioGRID) [PMID 28675297]; ARF5 (BioGRID) [PMID 27432908]; ATP23 (IntAct/BioGRID) [PMID 32296183]; BPIFA1 (IntAct/BioGRID) [PMID 32296183]; CCT6B (BioGRID) [PMID 28675297]; CCT7 (BioGRID) [PMID 28675297]; CCT8 (BioGRID) [PMID 28675297]; CDK1 (BioGRID) [PMID 28675297]; CLPB (BioGRID) [PMID 28675297]; COX4I1 (BioGRID) [PMID 27432908]; CPNE7 (IntAct/BioGRID) [PMID 32296183]; CTBP2 (IntAct/BioGRID) [PMID 32296183]; DUSP23 (BioGRID) [PMID 27432908]; DUSP28 (BioGRID) [PMID 27432908]; EIF3A (BioGRID) [PMID 28675297]; EPHA3 (IntAct/BioGRID) [PMID 28065597]; EPHA5 (BioGRID) [PMID 28065597]; ERBB3 (IntAct/BioGRID) [PMID 28065597]; ERBB4 (IntAct/BioGRID) [PMID 28065597]; EYA2 (IntAct/BioGRID) [PMID 32296183].
DUSP21 interacts with FAAP20 (IntAct/BioGRID) [PMID 32296183]; GANAB (IntAct/BioGRID) [PMID 27432908, 28330616]; GET4 (IntAct/BioGRID) [PMID 32296183]; GORASP2 (IntAct/BioGRID) [PMID 25416956, 31515488, 32296183]; HAX1 (BioGRID) [PMID 28675297]; IGF1R (IntAct/BioGRID) [PMID 28065597]; IMPDH1 (BioGRID) [PMID 27432908]; KLHL20 (BioGRID) [PMID 32296183]; KRT33B (IntAct/BioGRID) [PMID 32296183]; KRTAP11-1 (IntAct/BioGRID) [PMID 32296183]; LRPPRC (BioGRID) [PMID 28675297]; MAP2K5 (IntAct/BioGRID) [PMID 32296183]; MBLAC2 (BioGRID) [PMID 27432908]; MTCH2 (BioGRID) [PMID 27432908]; MTFP1 (BioGRID) [PMID 27432908]; MTX3 (BioGRID) [PMID 27432908]; MYO15B (BioGRID) [PMID 32296183]; MYO1B (IntAct/BioGRID) [PMID 28330616]; MYO1C (IntAct/BioGRID) [PMID 28330616]; NCCRP1 (IntAct/BioGRID) [PMID 28514442]; NDUFA11 (BioGRID) [PMID 27432908]; OIP5 (IntAct/BioGRID) [PMID 32296183]; OTUB1 (BioGRID) [PMID 28675297]; PDCD6 (BioGRID) [PMID 27432908]; PDHA2 (BioGRID) [PMID 27432908].
DUSP21 interacts with PGD (BioGRID) [PMID 28675297]; PGRMC1 (BioGRID) [PMID 27432908]; PIK3C2A (BioGRID) [PMID 33961781]; POU4F3 (IntAct/BioGRID) [PMID 32296183]; PRAF2 (BioGRID) [PMID 27432908]; PSME3 (BioGRID) [PMID 28675297]; PTK7 (IntAct/BioGRID) [PMID 28065597]; QNG1 (BioGRID) [PMID 27432908]; RAB34 (BioGRID) [PMID 27432908]; RAD51 (BioGRID) [PMID 27432908]; RCN1 (BioGRID) [PMID 27432908]; RFX6 (IntAct/BioGRID) [PMID 32296183]; RGS2 (IntAct/BioGRID) [PMID 21900206]; ROR1 (IntAct/BioGRID) [PMID 28065597]; ROR2 (IntAct/BioGRID) [PMID 28065597]; SARS1 (BioGRID) [PMID 27432908]; SDF4 (BioGRID) [PMID 27432908]; SHMT2 (BioGRID) [PMID 28675297]; SLC25A30 (BioGRID) [PMID 27432908]; SUOX (IntAct/BioGRID) [PMID 32296183]; TAGLN2 (BioGRID) [PMID 28675297]; TEX11 (IntAct/BioGRID) [PMID 25416956, 32296183]; TIMM17B (BioGRID) [PMID 27432908]; TIMMDC1 (BioGRID) [PMID 27432908]; TMEM70 (BioGRID) [PMID 27432908].
DUSP21 interacts with TOMM22 (BioGRID) [PMID 27432908]; TOMM40 (BioGRID) [PMID 27432908]; TOX3 (BioGRID) [PMID 32296183]; TPM4 (IntAct/BioGRID) [PMID 28330616]; TRAF1 (IntAct/BioGRID) [PMID 32296183]; UBQLN2 (IntAct/BioGRID) [PMID 32296183]; UQCRC2 (BioGRID) [PMID 27432908]; USP2 (IntAct/BioGRID) [PMID 32296183]; ZMAT1 (BioGRID) [PMID 32296183].